Organism: Mus musculus
Source: miEAA, GO Annotations indirect mature

microRNAs (1):
mmu-miR-30e-5p

microRNA set: cellular response to chromate (GO:0071247)
